Cricetinae gen. sp.: curated Gene Ontology annotations
Source: UniProt-GOA
Evidence codes: ISS sequence or structural similarity

DNA-binding transcription factor activity (molecular function, GO:0003700)
- Q7M0C7 (Transcription factor HNF-1A): enables, ISS

glucose homeostasis (biological process, GO:0042593)
- Q7M0C7: involved in, ISS

positive regulation of DNA-templated transcription (biological process, GO:0045893)
- Q7M0C7: involved in, ISS

protein-containing complex (cellular component, GO:0032991)
- Q7M0C7: part of, ISS
